# tropical sprue

Organism: Homo sapiens
Source: Harmonizome dataset DISEASES Text-mining Gene-Disease Association Evidence Scores
Set type: disease
Association: gene-disease associations from automated text-mining of biomedical literature
Measurement: association by text-mining

Genes (24):
- GGH (gamma-glutamyl hydrolase)
- DGAT2L6 (diacylglycerol O-acyltransferase 2 like 6)
- LCT (lactase)
- CBLIF (cobalamin binding intrinsic factor)
- ALB (albumin)
- PYY (peptide YY)
- CD3E (CD3 epsilon subunit of T-cell receptor complex)
- FOLR2 (folate receptor beta)
- TBK1 (TANK binding kinase 1)
- SIX1 (SIX homeobox 1)
- FOLR1 (folate receptor alpha)
- PPY (pancreatic polypeptide)
- ITGAE (integrin subunit alpha E)
- MLN (motilin)
- GCG (glucagon)
- TRAC (T cell receptor alpha constant)
- CD79A (CD79a molecule)
- GAST (gastrin)
- LAP3 (leucine aminopeptidase 3)
- DNAH8 (dynein axonemal heavy chain 8)
- NTS (neurotensin)
- GRP (gastrin releasing peptide)
- VIP (vasoactive intestinal peptide)
- SST (somatostatin)
